# single-stranded DNA exodeoxyribonuclease activity

Organism: Xenopus laevis
Source: Gene Ontology annotations
Aspect: molecular function
Evidence codes: IEA electronic annotation

Catalysis of the sequential cleavage of mononucleotides from a free 5' or 3' terminus of a single-stranded DNA molecule.

Genes annotated directly (2):
- mgme1.L (mitochondrial genome maintenance exonuclease 1 L homeolog): enables, IEA
- mgme1.S (mitochondrial genome maintenance exonuclease 1 S homeolog): enables, IEA

Further genes annotated to more specific terms (4):
exd2.L, exd2.S, exo1.S, tatdn3.L

Identifier: GO:0008297
Parent terms: is a DNA exonuclease activity, producing 5'-phosphomonoesters
Child terms with annotated genes: single-stranded DNA 3'-5' DNA exonuclease activity (3); single-stranded DNA 5'-3' DNA exonuclease activity (1)
